PMC9582692-CAM4-11-3886-s004.doc-0-Down-regulation N 1805 8
Homo sapiens, Enrichr library Rummagene signatures

Study: PMC9582692
Set type: gene sets mined from supplementary tables of open-access papers
Resource: https://rummagene.com/

Labelled down (175):
TMEM50B, THAP12, PRSS16, SLC47A1, ITGB1, CYP3A5, ANKRD37, CD200, ALDH1A2, CUTC, HIVEP2, SLC47A2, CDKN2C, MAP3K3, TP63, SERTAD2, TENT4A, RCL1, QKI, ODC1, RRAS2, LRP4, EFEMP2, RLF, YPEL4,
DSC2, SRGN, COL4A2, GSPT2, BMP4, IGFBP4, TGFBR3, GAB4, SLC2A3, GAB2, ACKR3, DPYSL3, PTPN13, PRKAA1, LPCAT4, SNAI2, ADGRA2, MAT2B, CERK, DENND2A, COG6, SNAPC1, PRF1, ARRB1, COL14A1,
PRICKLE2, PALD1, VSIG10, MGST2, SMAD5, VWA5A, IGF2BP2, VPS51, SORBS1, ANGPT2, PHYH, FERMT1, MT1X, MYL9, THRB, NFE2L2, PTGER2, TAGLN, RGS3, SLC39A14, TJP1, MTRF1, MIS18BP1, PIGK, PLCL1,
NECTIN3, MAP3K14, NUAK1, CXCR1, WAC, FOS, PAN3, KCNIP1, DPT, PTHLH, SLFN5, TUBGCP6, NOVA1, CTDSPL2, PALLD, EFS, MAPRE2, ITPR1, KBTBD13, FCGBP, TMEM100, STX16, KLF7, TGFA, USP47,
WDR7, MAP3K5, CLIC4, PCYT1A, RANBP6, LY75-CD302, MTMR2, KIRREL1, NR4A1, LNPEP, TAC1, UGP2, TTC28, JAK2, CTNNB1, DCHS1, RASGRP2, MARVELD1, NMRK1, MYOF, ATP1A2, RNMT, SGCE, WHAMM, MAP2,
MT2A, NCKIPSD, SCARA3, AK3, ST3GAL6, BNIP3L, RCHY1, HOXD8, ANXA1, TIMP2, CPVL, BOK, SAMHD1, SECISBP2L, SLC2A14, IRF2, ACTG2, TNRC6A, LY75, ZBTB14, SORL1, MAPK11, TLR2, HTR4, RAP1A,
CDKN1A, SNTA1, SORBS2, WIF1, NFIB, SCHIP1, NRN1, TRIM29, SPRY1, TOR1AIP1, FLI1, CDV3, MT-CO2, IST1, TMEM35A, MAPK14, PLPP3, TSPOAP1, ITGA8, ADCY3, TSPAN4, YAP1, CTNNAL1, SH3GLB1, HOMER1
